# Hypoxia-Ischemia Brain

Organism: Homo sapiens
Source: miEAA, MNDR precursor

microRNAs (141):
hsa-let-7a-1, hsa-let-7a-2, hsa-let-7a-3, hsa-let-7f-1, hsa-let-7f-2, hsa-mir-1-1, hsa-mir-1-2, hsa-mir-101-1, hsa-mir-101-2, hsa-mir-103a-1, hsa-mir-103a-2, hsa-mir-103b-1, hsa-mir-103b-2, hsa-mir-105-1, hsa-mir-105-2, hsa-mir-1184-1, hsa-mir-1233-1, hsa-mir-1233-2, hsa-mir-124-1, hsa-mir-124-2, hsa-mir-124-3, hsa-mir-125b-1, hsa-mir-125b-2, hsa-mir-128-1, hsa-mir-128-2,
hsa-mir-1285-1, hsa-mir-1285-2, hsa-mir-129-1, hsa-mir-129-2, hsa-mir-1302-1, hsa-mir-1302-2, hsa-mir-1302-3, hsa-mir-1302-4, hsa-mir-1302-5, hsa-mir-1302-6, hsa-mir-1302-7, hsa-mir-1302-8, hsa-mir-133a-1, hsa-mir-133a-2, hsa-mir-135a-1, hsa-mir-135a-2, hsa-mir-138-1, hsa-mir-138-2, hsa-mir-151a, hsa-mir-153-1, hsa-mir-153-2, hsa-mir-16-1, hsa-mir-16-2, hsa-mir-181a-1, hsa-mir-181a-2,
hsa-mir-181b-1, hsa-mir-181b-2, hsa-mir-194-1, hsa-mir-194-2, hsa-mir-196a-1, hsa-mir-196a-2, hsa-mir-1972-1, hsa-mir-199a-1, hsa-mir-199a-2, hsa-mir-19b-1, hsa-mir-19b-2, hsa-mir-203a, hsa-mir-218-1, hsa-mir-218-2, hsa-mir-24-1, hsa-mir-24-2, hsa-mir-26a-1, hsa-mir-26a-2, hsa-mir-29b-1, hsa-mir-29b-2, hsa-mir-30c-1, hsa-mir-30c-2, hsa-mir-3130-1, hsa-mir-3130-2, hsa-mir-3179-1,
hsa-mir-3179-2, hsa-mir-3179-3, hsa-mir-320b-1, hsa-mir-320b-2, hsa-mir-320c-1, hsa-mir-320c-2, hsa-mir-320d-1, hsa-mir-320d-2, hsa-mir-329-1, hsa-mir-329-2, hsa-mir-371a, hsa-mir-376a-1, hsa-mir-376a-2, hsa-mir-378d-1, hsa-mir-378d-2, hsa-mir-450a-1, hsa-mir-450a-2, hsa-mir-451a, hsa-mir-486-1, hsa-mir-509-1, hsa-mir-509-2, hsa-mir-509-3, hsa-mir-512-1, hsa-mir-512-2, hsa-mir-513a-1,
hsa-mir-513a-2, hsa-mir-514a-1, hsa-mir-514a-2, hsa-mir-514a-3, hsa-mir-515-1, hsa-mir-515-2, hsa-mir-516a-1, hsa-mir-516a-2, hsa-mir-516b-1, hsa-mir-516b-2, hsa-mir-518a-1, hsa-mir-518a-2, hsa-mir-519a-1, hsa-mir-519a-2, hsa-mir-521-1, hsa-mir-521-2, hsa-mir-526a-1, hsa-mir-526a-2, hsa-mir-548a-1, hsa-mir-548a-2, hsa-mir-548a-3, hsa-mir-548d-1, hsa-mir-548d-2, hsa-mir-550a-1, hsa-mir-550a-2,
hsa-mir-550a-3, hsa-mir-550b-1, hsa-mir-550b-2, hsa-mir-663a, hsa-mir-664a, hsa-mir-7-1, hsa-mir-7-2, hsa-mir-7-3, hsa-mir-9-1, hsa-mir-9-2, hsa-mir-9-3, hsa-mir-92a-1, hsa-mir-92a-2, hsa-mir-941-1, hsa-mir-941-3, hsa-mir-941-4
